Organism: Caenorhabditis elegans
Source: Gene Ontology annotations
Aspect: biological process
Evidence codes: IBA biological aspect of ancestor

Genes annotated directly (2):
- pfk-1.2 (ATP-dependent 6-phosphofructokinase 2): involved in, IBA
- pfk-1.1 (ATP-dependent 6-phosphofructokinase 1): involved in, IBA

GO term: canonical glycolysis
The glycolytic process that begins with the conversion of glucose to glucose-6-phosphate by glucokinase activity. Glycolytic processes are the chemical reactions and pathways resulting in the breakdown of a carbohydrate into pyruvate, with the concomitant production of a small amount of ATP.
Identifier: GO:0061621
Parent terms: is a glucose catabolic process; is a glycolytic process through glucose-6-phosphate
